Organism: Saccharomyces cerevisiae
Source: YeastEnrichr library PPI Hubs BioGRID 2018
Set type: interaction partners of the named gene

Genes (56):
- APL2 (Apl2p)
- ARX1 (putative hydrolase)
- BFR1 (Bfr1p)
- BRE5 (Bre5p)
- CBR1 (cytochrome-b5 reductase)
- CIC1 (Cic1p)
- CLA4 (serine/threonine protein kinase CLA4)
- DHH1 (DExD/H-box ATP-dependent RNA helicase DHH1)
- DSN1 (MIND complex subunit DSN1)
- EBP2 (Ebp2p)
- GIS2 (mRNA-binding translational activator GIS2)
- GYL1 (Gyl1p)
- HEK2 (Hek2p)
- HSP104 (chaperone ATPase HSP104)
- HSP82 (Hsp90 family chaperone HSP82)
- LSM2 (Sm-like protein LSM2)
- MAK21 (RNA-binding ribosome biosynthesis protein MAK21)
- MAK5 (ATP-dependent RNA helicase)
- NAB2 (mRNA-binding protein NAB2)
- NAF1 (RNA-binding snoRNP assembly protein)
- NOP12 (rRNA-processing protein NOP12)
- NOP13 (Nop13p)
- NOP15 (rRNA-binding ribosome biosynthesis protein NOP15)
- NOP2 (rRNA (cytosine-C5-)-methyltransferase NOP2)
- ORC1 (origin recognition complex subunit 1)
- PHO4 (phosphate-sensing transcription factor PHO4)
- PSA1 (mannose-1-phosphate guanylyltransferase)
- PUF2 (Puf2p)
- RKR1 (ubiquitin-protein ligase RKR1)
- RLP7 (Rlp7p)
- RPF2 (rRNA-binding ribosome biosynthesis protein RPF2)
- RPL16A (60S ribosomal protein uL13 RPL16A)
- RPL18A (60S ribosomal protein eL18 RPL18A)
- RPL2A (60S ribosomal protein uL2 RPL2A)
- RRP17 (rRNA-processing protein RRP17)
- RTT102 (Rtt102p)
- RVB1 (RuvB family ATP-dependent DNA helicase pontin)
- RVB2 (RuvB family ATP-dependent DNA helicase reptin)
- RVS161 (amphiphysin-like protein RVS161)
- RVS167 (amphiphysin)
- SAM50 (SAM complex subunit SAM50)
- SCP160 (Scp160p)
- SDA1 (Sda1p)
- SEC31 (Sec31p)
- SMT3 (SUMO family protein SMT3)
- SNF2 (SWI/SNF catalytic subunit SNF2)
- SPC1 (signal peptidase complex subunit SPC1)
- SRO9 (Sro9p)
- SSB1 (Hsp70 family ATPase SSB1)
- SSB2 (Hsp70 family ATPase SSB2)
- SUP45 (translation termination factor eRF1)
- TMA108 (Tma108p)
- TMA46 (translation machinery-associated protein TMA46)
- TOM1 (E3 ubiquitin-protein ligase TOM1)
- UBP3 (mRNA-binding ubiquitin-specific protease UBP3)
- VAM6 (Vam6p)

Gene list: RPL36B
